Organism: Gallus gallus
Source: Gene Ontology annotations
Aspect: cellular component
Evidence codes: IBA biological aspect of ancestor; IEA electronic annotation; ISS sequence or structural similarity

Genes annotated directly (3):
- MMS22L (MMS22 like, DNA repair protein): colocalizes with, IEA; ISS
- A0A8V0X2U7: part of, IEA
- SSRP1 (structure specific recognition protein 1): part of, IBA; IEA

GO term: FACT complex
A histone chaperone complex that facilitates nucleosome disassembly and reassembly upon DNA or RNA polymerase passage.
Identifier: GO:0035101
Synonyms: Facilitates chromatin transcription complex
Parent terms: is a transcription elongation factor complex; part of chromatin
